Organism: Drosophila melanogaster
Source: Alliance of Genome Resources curated wild-type expression

Genes expressed here (2):
- Or42a (Odorant receptor 42a): (adult stage, in situ reporter) PMID:16139208; (adult stage, in situ reporter) PMID:19828808; 3 more
- pdm3 (pou domain motif 3): (adult stage, immunohistochemistry) PMID:18614681

Structure: adult olfactory receptor neuron Or42a
Adult olfactory receptor neuron (ORN) that expresses Or42a (Benton et al., 2025). Its dendrite transduces signals from maxillary palp basiconic sensillum pb1 (Couto et al., 2005; Endo et al., 2007). It responds to esters and ketones (Benton et al., 2025). Its axon innervates antennal lobe glomerulus VM7 dorsal compartment, bilaterally (Benton et al., 2025). It expresses sNPF (Carlsson et al., 2010). It develops from an Nab precursor (Benton et al., 2025). There are approximately 15 of these cells on each side (Grabe et al., 2016; Benton et al., 2025).
Identifier: FBbt:00067042
Synonyms: adult odorant receptor neuron Or42a; adult ORN (Or42a); adult ORN Or42a; adult ORN pb1A; ORN_VM7d
Parent terms: is a adult antennal olfactory receptor neuron; is a maxillary palp olfactory receptor neuron; is a sNPF neuron; is a bilateral antennal lobe receptor neuron; is a adult neurosecretory neuron; is a adult peptidergic neuron
